GO term: positive regulation of cGAS/STING signaling pathway
Species: Gallus gallus
Database: Gene Ontology annotations
Description: Any process that activates or increases the frequency, rate or extent of of cGAS/STING signaling pathway.
Identifier: GO:0141111
Parent terms: is a regulation of cytoplasmic pattern recognition receptor signaling pathway; is a positive regulation of pattern recognition receptor signaling pathway; is a positive regulation of intracellular signal transduction
Regulates: positively regulates cGAS/STING signaling pathway
Aspect: biological process
Evidence codes: IEA electronic annotation

Genes annotated directly: involved in, IEA (9):
MARCHF5, ZDHHC9, MUL1, SLC19A1, TAB1, PIKFYVE, KAT2A, EGFR, MYO1F
